Organism: Mus musculus
Source: TransmiR v3, ChIP-seq

Level 1: binding at a predicted promoter (42):
mmu-mir-101c mmu-mir-103-1 mmu-mir-12180 mmu-mir-12185 mmu-mir-12197 mmu-mir-125b-2 mmu-mir-1893 mmu-mir-1894 mmu-mir-1902 mmu-mir-1933 mmu-mir-1946b mmu-mir-207 mmu-mir-26b mmu-mir-3057 mmu-mir-3083b mmu-mir-3099 mmu-mir-335 mmu-mir-338 mmu-mir-339 mmu-mir-484 mmu-mir-5104b mmu-mir-5119 mmu-mir-5620 mmu-mir-6236 mmu-mir-6374
mmu-mir-675 mmu-mir-6899 mmu-mir-6912 mmu-mir-6921 mmu-mir-6922 mmu-mir-6927 mmu-mir-6956 mmu-mir-7012 mmu-mir-702 mmu-mir-7022 mmu-mir-7070 mmu-mir-7235 mmu-mir-7655 mmu-mir-8105 mmu-mir-8114 mmu-mir-8115 mmu-mir-8120

Level 2: binding at a promoter supported by high-throughput data (107):
mmu-let-7b, mmu-let-7c-2, mmu-mir-101a, mmu-mir-153, mmu-mir-15a, mmu-mir-16-1, mmu-mir-186, mmu-mir-1936, mmu-mir-1938, mmu-mir-1947, mmu-mir-1957a, mmu-mir-1958, mmu-mir-1981, mmu-mir-210, mmu-mir-22, mmu-mir-301a, mmu-mir-3068, mmu-mir-3069, mmu-mir-3077, mmu-mir-3084-1, mmu-mir-3091, mmu-mir-3093, mmu-mir-3094, mmu-mir-30c-1, mmu-mir-30d,
mmu-mir-30e, mmu-mir-326, mmu-mir-331, mmu-mir-340, mmu-mir-343, mmu-mir-345, mmu-mir-350, mmu-mir-3535, mmu-mir-3569, mmu-mir-3572, mmu-mir-423, mmu-mir-491, mmu-mir-499, mmu-mir-5046, mmu-mir-5122, mmu-mir-5125, mmu-mir-5128, mmu-mir-5133, mmu-mir-6371, mmu-mir-6407, mmu-mir-6541, mmu-mir-664, mmu-mir-6769b, mmu-mir-6904, mmu-mir-6905,
mmu-mir-6908, mmu-mir-6910, mmu-mir-6911, mmu-mir-692-2, mmu-mir-6925, mmu-mir-6930, mmu-mir-6931, mmu-mir-6936, mmu-mir-6937, mmu-mir-6938, mmu-mir-6946, mmu-mir-6952, mmu-mir-6977, mmu-mir-6979, mmu-mir-6986, mmu-mir-6990, mmu-mir-6994, mmu-mir-6999, mmu-mir-7009, mmu-mir-7016, mmu-mir-7020, mmu-mir-7021, mmu-mir-7024, mmu-mir-7026, mmu-mir-7034,
mmu-mir-7036a, mmu-mir-7039, mmu-mir-7041, mmu-mir-7042, mmu-mir-7053, mmu-mir-706, mmu-mir-7061, mmu-mir-7063, mmu-mir-7065, mmu-mir-7069, mmu-mir-7075, mmu-mir-7082, mmu-mir-7090, mmu-mir-719, mmu-mir-7219, mmu-mir-7225, mmu-mir-7237, mmu-mir-744, mmu-mir-760, mmu-mir-7651, mmu-mir-7652, mmu-mir-7654, mmu-mir-7661, mmu-mir-7663, mmu-mir-7668,
mmu-mir-7669, mmu-mir-7670, mmu-mir-7675, mmu-mir-8097, mmu-mir-8098, mmu-mir-9-1, mmu-mir-9-2

Transcription factor: Cbx3 (chromobox 3)
